substrate-dependent cell migration, cell extension
Homo sapiens, Gene Ontology annotations

The formation of a cell surface protrusion, such as a lamellipodium or filopodium, at the leading edge of a migrating cell.

Identifier: GO:0006930
Synonyms: substrate-bound cell migration, cell extension
Parent terms: is a plasma membrane bounded cell projection assembly; part of substrate-dependent cell migration
Aspect: biological process
Evidence codes: IEA electronic annotation; IMP mutant phenotype; ISS sequence or structural similarity; NAS non-traceable author statement; TAS traceable author statement

Genes annotated directly (7):
- NRP1 (neuropilin 1): acts upstream of, IMP (occurs in endothelial cell) PMID:24863063
- CD2AP (CD2 associated protein): involved in, TAS PMID:10339567
- SHTN1 (shootin 1): involved in, ISS
- OPHN1 (oligophrenin 1): involved in, TAS PMID:9582072
- P2RY12 (purinergic receptor P2Y12): involved in, ISS (has input ATP; part of cellular response to ATP; has input ADP); IEA
- SDCBP (syndecan binding protein): involved in, NAS PMID:12037664
- NTN1 (netrin 1): involved in, ISS
